# TNFs bind their physiological receptors

Organism: Homo sapiens
Source: miEAA, miRPathDB Reactome mature

microRNAs (1):
hsa-miR-34a-5p
